# Lichen Planus Oral

Organism: Homo sapiens
Source: miEAA, MNDR precursor

microRNAs (139):
hsa-let-7a-1, hsa-let-7a-2, hsa-let-7a-3, hsa-let-7f-1, hsa-let-7f-2, hsa-mir-1-1, hsa-mir-1-2, hsa-mir-101-1, hsa-mir-101-2, hsa-mir-103a-1, hsa-mir-103a-2, hsa-mir-103b-1, hsa-mir-103b-2, hsa-mir-105-1, hsa-mir-105-2, hsa-mir-1184-1, hsa-mir-1233-1, hsa-mir-1233-2, hsa-mir-124-1, hsa-mir-124-2, hsa-mir-124-3, hsa-mir-128-1, hsa-mir-128-2, hsa-mir-1285-1, hsa-mir-1285-2,
hsa-mir-129-1, hsa-mir-129-2, hsa-mir-1302-1, hsa-mir-1302-2, hsa-mir-1302-3, hsa-mir-1302-4, hsa-mir-1302-5, hsa-mir-1302-6, hsa-mir-1302-7, hsa-mir-1302-8, hsa-mir-133a-1, hsa-mir-133a-2, hsa-mir-135a-1, hsa-mir-135a-2, hsa-mir-138-1, hsa-mir-138-2, hsa-mir-151a, hsa-mir-153-1, hsa-mir-153-2, hsa-mir-16-1, hsa-mir-16-2, hsa-mir-181a-1, hsa-mir-181a-2, hsa-mir-181b-1, hsa-mir-181b-2,
hsa-mir-194-1, hsa-mir-194-2, hsa-mir-196a-1, hsa-mir-196a-2, hsa-mir-1972-1, hsa-mir-199a-1, hsa-mir-199a-2, hsa-mir-19b-1, hsa-mir-19b-2, hsa-mir-203a, hsa-mir-218-1, hsa-mir-218-2, hsa-mir-24-1, hsa-mir-24-2, hsa-mir-26a-1, hsa-mir-26a-2, hsa-mir-29b-1, hsa-mir-29b-2, hsa-mir-30c-1, hsa-mir-30c-2, hsa-mir-3130-1, hsa-mir-3130-2, hsa-mir-3179-1, hsa-mir-3179-2, hsa-mir-3179-3,
hsa-mir-320b-1, hsa-mir-320b-2, hsa-mir-320c-1, hsa-mir-320c-2, hsa-mir-320d-1, hsa-mir-320d-2, hsa-mir-329-1, hsa-mir-329-2, hsa-mir-371a, hsa-mir-376a-1, hsa-mir-376a-2, hsa-mir-378d-1, hsa-mir-378d-2, hsa-mir-450a-1, hsa-mir-450a-2, hsa-mir-451a, hsa-mir-486-1, hsa-mir-509-1, hsa-mir-509-2, hsa-mir-509-3, hsa-mir-512-1, hsa-mir-512-2, hsa-mir-513a-1, hsa-mir-513a-2, hsa-mir-514a-1,
hsa-mir-514a-2, hsa-mir-514a-3, hsa-mir-515-1, hsa-mir-515-2, hsa-mir-516a-1, hsa-mir-516a-2, hsa-mir-516b-1, hsa-mir-516b-2, hsa-mir-518a-1, hsa-mir-518a-2, hsa-mir-519a-1, hsa-mir-519a-2, hsa-mir-521-1, hsa-mir-521-2, hsa-mir-526a-1, hsa-mir-526a-2, hsa-mir-548a-1, hsa-mir-548a-2, hsa-mir-548a-3, hsa-mir-548d-1, hsa-mir-548d-2, hsa-mir-550a-1, hsa-mir-550a-2, hsa-mir-550a-3, hsa-mir-550b-1,
hsa-mir-550b-2, hsa-mir-663a, hsa-mir-664a, hsa-mir-7-1, hsa-mir-7-2, hsa-mir-7-3, hsa-mir-9-1, hsa-mir-9-2, hsa-mir-9-3, hsa-mir-92a-1, hsa-mir-92a-2, hsa-mir-941-1, hsa-mir-941-3, hsa-mir-941-4
